Hemolytic Uremic Syndrome
Homo sapiens, Harmonizome dataset DisGeNET Gene-Disease Associations

Link: https://www.disgenet.org/browser/0/1/0/C1856143
Set type: disease
Association: gene-disease associations curated from genetic association studies
Measurement: genetic association by data aggregation from genome-wide association and other genetic association studies

Genes (13):
CFH CFHR3 THBD C3 C3AR1 CFI CD46 CFB CYP21A2 STX2 PROC TFPI CFHR1
